Organism: Xenopus laevis
Source: Gene Ontology annotations
Aspect: molecular function
Evidence codes: IDA direct assay; IEA electronic annotation; IMP mutant phenotype; ISS sequence or structural similarity

Genes annotated directly (11):
- mastl.L: enables, IDA PMID:16600872; IDA PMID:20980823; IDA PMID:21164013; IDA PMID:21164014; 1 more
- cdk1.S (cyclin-dependent kinase 1 S homeolog): enables, IDA PMID:16600872; IEA
- atr.L: enables, IDA PMID:16530042; IEA
- nlk.2.S (nemo-like kinase, gene 2 S homeolog): enables, IDA PMID:17785444; IEA
- cdk1.L (cyclin-dependent kinase 1 L homeolog): enables, IDA PMID:16600872; IEA
- plk1.S (polo like kinase 1 S homeolog): enables, IDA PMID:16600872; IDA PMID:9831560; ISS
- stk10.S: enables, IDA PMID:9831560; IEA; ISS
- pkmyt1.S: enables, IDA (has input cdk1.S; has input cdk1.L) PMID:7569953; IEA
- aurka.L (aurora kinase A L homeolog): enables, IDA PMID:10329703; IDA PMID:9454730; IEA
- mapk8.L (mitogen-activated protein kinase 8 L homeolog): enables, ISS; IEA
- fzd3.L (frizzled class receptor 3 L homeolog): enables, IMP PMID:34806749

Genes annotated directly: enables, IEA (333):
prkaa1.L, mapk12.L (provisional), sgk1.L, mak.L, cilk1.L, sbk2.S, tlk2.S, ern2.L, sgk2.L, prkaa2.S, prkd1.S, hipk1.L, rock1.L, prkacb.S, lrrk1.L, prkaa2.L, csnk2a1.L, homer2.S, nek3.S, mapk7.L, raf1.S, rps6ka6.S, rps6kb1.L, ttbk2.L, ripk4.L,
pak2.L, snrk.L, stk10.L, csnk1g2.L, pkn3.S, alpk2.L, fam110d.L, bsk146.L, pak3.L, pak5.L, grk7.L, bub1b.L, gak.S, wnk4.S, prkcz.S, chek2.L, ulk1.L, oxsr1.L, prkcz.L, prkcg.S, eef2k.L, nek8.S, hipk2.L, brsk2.S, pkn1.L,
eif2ak1.L, prkaca.L, pak2.S, nek11.L, csnk1g1.L, sbk2.L, dmpk.L, stk26.L, sgk3.L, cdc7.L, bcr.S, cdc42bpa.S, akt1.L, mknk1.S, nek5.L, lrrk2.L, pik3cg.S, csnk1g3.S, ikbke.S, mark3.L, ikbke.L, rps6ka5.L, cask.L, csnk1d.S, mos.L,
grk7.S, prkcd.S, pim3.S, stk32b.L, pbk.L, ripk2.L, ripk4.S, irak4.L, abr.S, pdpk1.S, ripk1.L, prkg2.L, snrk.S, rock1.S, nuak1.S, dcaf1.L, mark4.L, lats2.L, csnk1e.L, mast3.L, dapk3.S, XB5772073.S, hipk3.L, riok3.S, alpk1.L,
mast4.S, ksr1.L, stk17a.L, map4k4.S, pkn2.S, prkg1.L, sbk1.S, prp4k.L, dapk1.L, grk6.L, pik3ca.S, stk36.L, pak4.S, nek4.S, sik2.L, taok3.L, tgfbr2l.L, stk38l.S, dapk3.L, mapkapk5.S, csnk2a2.L, dcaf1.S, prkg1.S, dclk2.S, grk1.L,
dclk3.L, vrk3.L, mtor.L, ttbk1.L, limk1.S, aak1.L, prkaca.S, stk26.S, nlk.S, cdc42bpb.L, stk3.S, alpk3.S, csnk2a2.S, stk32a.S, pik3r4.S, prkcb.S, mknk2.L, vrk2.L, csnk1e.S, tlk1.S, cask.S, stk4.L, map4k5.L, mapk10.L, grk4.L,
dmpk.S, sik3.L, riok1.S, pak1.S, mark3.S, ern1.S, sgk1.S, akt2.L, prkx.L, ern2.S, taf1.L, prkca.S, nek1.S, braf.L, sik2.S, ksr2.L, stkld1.L, pdik1l.S, rps6ka4.L, cdc42bpa.L, stk11.L, nim1k.S, sbk1l.L, prkca.L, grk4.S,
stk24.S, csnk1d.L, srpk3.S, ulk2.L, map3k14.S, eif2ak4.L, limk2.L, araf.S, map3k14.L, rps6ka2.S, riok2.L, srpk1.S, mapkapk2.S, lats2.S, map3k7.L, nek1.L, csnk1g1.S, pik3cb.S, pak4.L, riok3.L, mastl.S, trpm6.L, hunk.L, pikfyve.L, rock2.L,
braf.S, stk40.S, cdk11b.S, abr.L, tnk2.S, prkcd.L, stk16.L, tlk1.L, oxsr1.S, pak6.L, mark4.S, dclk2.L, nlk.L, mark2.S, tlk2.L, map4k4.L, stk38.S, mapkapk2.L, prkd1.L, map4k3.L, pim1.S, mink1.L, sik1.S, prkci.S, ikbkg.L,
map3k19.L, wnk4.L, prkch.L, lmtk2.S, mast3.S, pim3.L, tnik.S, prp4k.S, prkcb.L, prkacb.L, stk24.L, rps6kb1.S, csnk1a1.S, pak3.S, pak5.S, eif2ak3.S, rps6kc1.S, riok2.S, mink1.S, bsk146.S, plk3.S, nuak2.L, hipk3.S, stk25.S, stk11.S,
grk5l.S, ripk2.S, stk38l.L, mapkapk5.L, stk33.S, taok2.S, mark1.S, dapk2.L, pdpk1.L, riok1.L, rps6kc1.L, mast2.S, myo3a.L, lats1.S, tnk2l.S, tp53rk.S, sik3.S, akt2.S, tnik.L, tnk2l.L, stk40.L, rock2.S, wnk3.S, ern1.L, tnk2.L,
pkn3.L, bcr.L, map4k5.S, mknk2.S, vrk1.L, pkn2.L, homer2.L, ttbk1.S, hunk.S, taok3.S, prkcg.L, pik3cb.L, chek1.L, rps6ka1.L, map2k7.S, dclk1.L, rps6ka3.L, grk1.S, brsk2.L, pskh1.S, lmtk2.L, pkmyt1.L, pik3r4.L, ttbk2.S, grk5l.L,
nuak2.S, pkr2.L, pdik1l.L, alpk2.S, vrk1.S, sbk1.L, smg1.S, stk17a.S, dclk1.S, mark1.L, stk35l.S, map2k7.L, cit.L, mapkapk3.S, sgk3.S, grk5.S, nuak1.L, mapkapk3.L, csnk1g3.L, stk32c.S, pim1.L, mark2.L, nek10.L, araf.L, mast1.L,
nim1k.L, trpm7.S, hipk1.S, ulk1.S, aak1.S, stk35.L, map3k7.S, dapk1.S

Genes annotated directly: enables, IEA; ISS (20):
akt1.S, atm.L, aurka.S, aurkb.L, aurkb.S, cdk5.L, chek1.S, csnk1a1.L, csnk2a1.S, limk1.L, melk.L, nek9.L, prkci.L, prkdc.L, stk4.S, taok1.L, taok1.S, taok2.L, tbk1.L, ulk3.L

Genes annotated directly: enables, ISS (5):
- cdk9.L (cyclin-dependent kinase 9 L homeolog)
- plk4.L (polo like kinase 4 L homeolog)
- cdk9.S (cyclin-dependent kinase 9 S homeolog)
- gsk3b.L (glycogen synthase kinase 3 beta L homeolog)
- dyrk1a.S (dual specificity tyrosine-(Y)-phosphorylation regulated kinase 1A S homeolog)

Further genes annotated to more specific terms (103):
- pdk4.S (pyruvate dehydrogenase kinase 4 S homeolog)
- map3k22.L (mitogen-activated protein kinase kinase kinase 22 L homeolog)
- camk2g.L (calcium/calmodulin dependent protein kinase (CaM kinase) II gamma L homeolog)
- map3k13.L (mitogen-activated protein kinase kinase kinase 13 L homeolog)
- gsk3b.S (glycogen synthase kinase 3 beta S homeolog)
- cdk8.L (cyclin-dependent kinase 8 L homeolog)
- camk4.L (calcium/calmodulin-dependent protein kinase IV L homeolog)
- map3k8.L (mitogen-activated protein kinase kinase kinase 8 L homeolog)
- mapk4.L (mitogen-activated protein kinase 4 L homeolog)
- map3k1.S (mitogen-activated protein kinase kinase kinase 1 S homeolog)
- bmpr1b.L (bone morphogenetic protein receptor type 1B L homeolog)
- cdkl5.S (cyclin dependent kinase like 5 S homeolog)
- tgfbr2.L (transforming growth factor beta receptor 2 L homeolog)
- cdk18.S (cyclin-dependent kinase 18 S homeolog)
- cdk16.L (cyclin-dependent kinase 16 L homeolog)
- map3k9.S (mitogen-activated protein kinase kinase kinase 9 S homeolog)
- cdk12.S (cyclin-dependent kinase 12 S homeolog)
- tgfbr1.S (transforming growth factor beta receptor I S homeolog)
- cdkl5.L (cyclin dependent kinase like 5 L homeolog)
- camkk1.S (calcium/calmodulin-dependent protein kinase kinase 1 S homeolog)
- camk1.S (calcium/calmodulin-dependent protein kinase I S homeolog)
- cdk20.S (cyclin-dependent kinase 20 S homeolog)
- map3k12.L (mitogen-activated protein kinase kinase kinase 12 L homeolog)
- tgfbr2.S (transforming growth factor beta receptor 2 S homeolog)
- mok.L (MOK protein kinase L homeolog)
- cdk17.S (cyclin-dependent kinase 17 S homeolog)
- cdk13.L (cyclin-dependent kinase 13 L homeolog)
- map3k8.S (mitogen-activated protein kinase kinase kinase 8 S homeolog)
- cdk6.L (cyclin-dependent kinase 6 L homeolog)
- mylk.L (myosin light chain kinase L homeolog)
- pdk4.L (pyruvate dehydrogenase kinase 4 L homeolog)
- camk1.L (calcium/calmodulin-dependent protein kinase I L homeolog)
- cdk19.L (cyclin-dependent kinase 19 L homeolog)
- camkk2.L (calcium/calmodulin-dependent protein kinase kinase 2, beta L homeolog)
- cdk16.S (cyclin-dependent kinase 16 S homeolog)
- cdk14.S (cyclin-dependent kinase 14 S homeolog)
- mapk12.S (mitogen-activated protein kinase 12 S homeolog)
- cdk18.L (cyclin-dependent kinase 18 L homeolog)
- mapk15.L (mitogen-activated protein kinase 15 L homeolog)
- acvr2a.L (activin A receptor type 2A L homeolog)
- ikbkb.L (inhibitor of kappa light polypeptide gene enhancer in B-cells, kinase beta L homeolog)
- camk4.S (calcium/calmodulin-dependent protein kinase IV S homeolog)
- cdk4.S (cyclin-dependent kinase 4 S homeolog)
- dyrk1a.2.L (dual-specificity tyrosine-(Y)-phosphorylation regulated kinase 1A, gene 2 L homeolog)
- cdk7.L (cyclin-dependent kinase 7 L homeolog)
- acvrl1.L (activin A receptor like type 1 L homeolog)
- map3k12.S (mitogen-activated protein kinase kinase kinase 12 S homeolog)
- slurp1l.S (secreted LY6/PLAUR domain containing 1-like S homeolog)
- phkg1.S (phosphorylase kinase, gamma 1 (muscle) S homeolog)
- cdkl2.L (cyclin dependent kinase like 2 L homeolog)
- camk2g.S (calcium/calmodulin dependent protein kinase (CaM kinase) II gamma S homeolog)
- acvr1b.L (activin A receptor type 1B L homeolog)
- phkg1.L (phosphorylase kinase, gamma 1 (muscle) L homeolog)
- camk2b.S
- cdk6.S (cyclin-dependent kinase 6 S homeolog)
- bmpr1a.L (bone morphogenetic protein receptor type 1A L homeolog)
- camk2d.L (calcium/calmodulin dependent protein kinase (CaM kinase) II delta L homeolog)
- acvr2a.S (activin A receptor type 2A S homeolog)
- cdk2.L (cyclin-dependent kinase 2 L homeolog)
- camk2b.L (calcium/calmodulin dependent protein kinase (CaM kinase) II beta L homeolog)
- grk6.S (G protein-coupled receptor kinase 6 S homeolog)
- mapk6.S (mitogen-activated protein kinase 6 S homeolog)
- mapk1.S (mitogen-activated protein kinase 1 S homeolog)
- gsk3a.L (glycogen synthase kinase 3 alpha L homeolog)
- cdk19.S (cyclin-dependent kinase 19 S homeolog)
- acvr1.L (activin A receptor type 1 L homeolog)
- dyrk1a.L (dual specificity tyrosine-(Y)-phosphorylation regulated kinase 1A L homeolog)
- camk2d.S (calcium/calmodulin dependent protein kinase (CaM kinase) II delta S homeolog)
- mapk4.S (mitogen-activated protein kinase 4 S homeolog)
- map3k15.L (mitogen-activated protein kinase kinase kinase 15 L homeolog)
- map3k10.L (mitogen-activated protein kinase kinase kinase 10 L homeolog)
- acvr2b.S (activin A receptor type 2B S homeolog)
- mapk1.L (mitogen-activated protein kinase 1 L homeolog)
- mapk14.S (mitogen-activated protein kinase 14 S homeolog)
- cdk2.S (cyclin-dependent kinase 2 S homeolog)
- prkd3.L (protein kinase D3 L homeolog)
- cdk17.L (cyclin-dependent kinase 17 L homeolog)
- acvr1.S (activin A receptor type 1 S homeolog)
- map3k20.L (mitogen-activated protein kinase kinase kinase 20 L homeolog)
- phkg2.L (phosphorylase kinase, gamma 2 (testis) L homeolog)
- mapk11.L (mitogen-activated protein kinase 11 L homeolog)
- mapk12.L (mitogen-activated protein kinase 12 L homeolog)
- cdk12.L (cyclin-dependent kinase 12 L homeolog)
- bmpr1a.S (bone morphogenetic protein receptor type 1A S homeolog)
- chuk.S (component of inhibitor of nuclear factor kappa B kinase complex S homeolog)
- cdk10.L (cyclin-dependent kinase 10 L homeolog)
- map3k9.L (mitogen-activated protein kinase kinase kinase 9 L homeolog)
- map3k1.L (mitogen-activated protein kinase kinase kinase 1 L homeolog)
- bmpr1b.S (bone morphogenetic protein receptor type 1B S homeolog)
- cdkl1.S (cyclin dependent kinase like 1 S homeolog)
- acvr1b.S (activin A receptor type 1B S homeolog)
- cdk8.S (cyclin-dependent kinase 8 S homeolog)
- cdk15.L (cyclin-dependent kinase 15 L homeolog)
- mapk11.S (mitogen-activated protein kinase 11 S homeolog)
- map3k13.S (mitogen-activated protein kinase kinase kinase 13 S homeolog)
- cdk14.L (cyclin-dependent kinase 14 L homeolog)
- camkk2.S (calcium/calmodulin-dependent protein kinase kinase 2, beta S homeolog)
- bmpr2.L (bone morphogenetic protein receptor type II L homeolog)
- acvr2b.L (activin A receptor type 2B L homeolog)
- pnck.L (pregnancy up-regulated nonubiquitous CaM kinase L homeolog)
- gsk3a.S (glycogen synthase kinase 3 alpha S homeolog)
- bmpr2.S (bone morphogenetic protein receptor type II S homeolog)
- cdkl1.L (cyclin dependent kinase like 1 L homeolog)

GO term: protein serine/threonine kinase activity
Catalysis of the reactions: ATP + protein serine = ADP + protein serine phosphate, and ATP + protein threonine = ADP + protein threonine phosphate.
Identifier: GO:0004674
Parent terms: is a protein kinase activity
Child terms with annotated genes: transmembrane receptor protein serine/threonine kinase activity (20); DNA-dependent protein kinase activity (1); AMP-activated protein kinase activity (3); calcium/calmodulin-dependent protein kinase activity (18); myosin light chain kinase activity (1); cyclic nucleotide-dependent protein kinase activity (7); cyclin-dependent protein serine/threonine kinase activity (35); eukaryotic translation initiation factor 2alpha kinase activity (1); diacylglycerol-dependent serine/threonine kinase activity (21); G protein-coupled receptor kinase activity (11); MAP kinase activity (18); MAP kinase kinase kinase activity (19); pyruvate dehydrogenase (acetyl-transferring) kinase activity (2); MAP kinase kinase kinase kinase activity (3); RNA polymerase II CTD heptapeptide repeat kinase activity (15); IkappaB kinase activity (2); histone H3S10 kinase activity (2); histone H3T11 kinase activity (1); histone H2AXS139 kinase activity (2); [hydroxymethylglutaryl-CoA reductase (NADPH)] kinase activity (3); tau-protein kinase activity (16)
